# GOBP_SPHINGOMYELIN_METABOLIC_PROCESS

Organism: Homo sapiens
Source: MSigDB 2026.2.Hs, GO biological process

sphingomyelin metabolic process

Members (25):
- OSBP (oxysterol binding protein)
- ABCA2 (ATP binding cassette subfamily A member 2)
- CERT1 (ceramide transporter 1)
- ENPP7 (ectonucleotide pyrophosphatase/phosphodiesterase 7)
- SMPD1 (sphingomyelin phosphodiesterase 1)
- ABCA8 (ATP binding cassette subfamily A member 8)
- SGMS1 (sphingomyelin synthase 1)
- KDSR (3-ketodihydrosphingosine reductase)
- SMPD4 (sphingomyelin phosphodiesterase 4)
- SMPD3 (sphingomyelin phosphodiesterase 3)
- SPTLC2 (serine palmitoyltransferase long chain base subunit 2)
- SAMD8 (sterile alpha motif domain containing 8)
- SPTLC1 (serine palmitoyltransferase long chain base subunit 1)
- PRKCD (protein kinase C delta)
- CERS1 (ceramide synthase 1)
- DEGS1 (delta 4-desaturase, sphingolipid 1)
- PSAP (prosaposin)
- ASAH1 (N-acylsphingosine amidohydrolase 1)
- SGMS2 (sphingomyelin synthase 2)
- CERS4 (ceramide synthase 4)
- SPTSSA (serine palmitoyltransferase small subunit A)
- CERS5 (ceramide synthase 5)
- VAPA (VAMP associated protein A)
- SMPDL3B (sphingomyelin phosphodiesterase acid like 3B)
- SMPD2 (sphingomyelin phosphodiesterase 2)

Exact source: GO:0006684
